# N-acetylglucosamine 6-O-sulfotransferase activity (GO:0001517)

Organism: Homo sapiens
Source: miEAA, GO Annotations indirect mature

microRNAs (150):
- hsa-let-7c-5p
- hsa-miR-122-5p
- hsa-miR-1227-3p
- hsa-miR-124-3p
- hsa-miR-1245a
- hsa-miR-1273h-5p
- hsa-miR-1275
- hsa-miR-1292-5p
- hsa-miR-1323
- hsa-miR-149-3p
- hsa-miR-1587
- hsa-miR-181a-2-3p
- hsa-miR-1827
- hsa-miR-190a-3p
- hsa-miR-1910-3p
- hsa-miR-204-3p
- hsa-miR-218-5p
- hsa-miR-2277-3p
- hsa-miR-2467-3p
- hsa-miR-25-3p
- hsa-miR-26b-5p
- hsa-miR-30b-3p
- hsa-miR-3120-3p
- hsa-miR-3145-5p
- hsa-miR-3192-5p
- hsa-miR-32-5p
- hsa-miR-335-5p
- hsa-miR-345-5p
- hsa-miR-3612
- hsa-miR-3614-3p
- hsa-miR-3620-5p
- hsa-miR-363-3p
- hsa-miR-3663-5p
- hsa-miR-367-3p
- hsa-miR-3689a-3p
- hsa-miR-3689b-3p
- hsa-miR-3689c
- hsa-miR-371a-5p
- hsa-miR-371b-5p
- hsa-miR-372-5p
- hsa-miR-373-5p
- hsa-miR-377-5p
- hsa-miR-378a-5p
- hsa-miR-3973
- hsa-miR-4252
- hsa-miR-4257
- hsa-miR-4297
- hsa-miR-4325
- hsa-miR-4426
- hsa-miR-4432
- hsa-miR-4433a-3p
- hsa-miR-4437
- hsa-miR-4438
- hsa-miR-4471
- hsa-miR-4486
- hsa-miR-450b-3p
- hsa-miR-451b
- hsa-miR-4522
- hsa-miR-4525
- hsa-miR-4537
- hsa-miR-455-3p
- hsa-miR-4646-5p
- hsa-miR-4647
- hsa-miR-4649-5p
- hsa-miR-4662b
- hsa-miR-4665-5p
- hsa-miR-4674
- hsa-miR-4676-5p
- hsa-miR-4696
- hsa-miR-4698
- hsa-miR-4723-5p
- hsa-miR-4728-5p
- hsa-miR-4731-5p
- hsa-miR-4768-3p
- hsa-miR-4793-3p
- hsa-miR-490-3p
- hsa-miR-5010-5p
- hsa-miR-5011-5p
- hsa-miR-505-5p
- hsa-miR-506-5p
- hsa-miR-508-5p
- hsa-miR-5089-5p
- hsa-miR-515-5p
- hsa-miR-5186
- hsa-miR-519d-5p
- hsa-miR-519e-5p
- hsa-miR-548l
- hsa-miR-548o-3p
- hsa-miR-550b-2-5p
- hsa-miR-5581-5p
- hsa-miR-5589-5p
- hsa-miR-5695
- hsa-miR-5698
- hsa-miR-574-5p
- hsa-miR-575
- hsa-miR-595
- hsa-miR-6083
- hsa-miR-6086
- hsa-miR-6131
- hsa-miR-616-5p
- hsa-miR-619-5p
- hsa-miR-625-5p
- hsa-miR-635
- hsa-miR-637
- hsa-miR-640
- hsa-miR-6499-3p
- hsa-miR-650
- hsa-miR-6504-3p
- hsa-miR-6509-3p
- hsa-miR-6511a-5p
- hsa-miR-6512-3p
- hsa-miR-6513-3p
- hsa-miR-6513-5p
- hsa-miR-6516-5p
- hsa-miR-652-3p
- hsa-miR-661
- hsa-miR-6720-5p
- hsa-miR-6728-5p
- hsa-miR-6729-5p
- hsa-miR-6747-3p
- hsa-miR-6774-5p
- hsa-miR-6779-5p
- hsa-miR-6780a-5p
- hsa-miR-6785-5p
- hsa-miR-6789-3p
- hsa-miR-6790-3p
- hsa-miR-6799-5p
- hsa-miR-6818-5p
- hsa-miR-6821-3p
- hsa-miR-6843-3p
- hsa-miR-6848-3p
- hsa-miR-6849-3p
- hsa-miR-6852-5p
- hsa-miR-6867-5p
- hsa-miR-6870-5p
- hsa-miR-6883-5p
- hsa-miR-7106-5p
- hsa-miR-7111-5p
- hsa-miR-7151-3p
- hsa-miR-766-3p
- hsa-miR-769-3p
- hsa-miR-7703
- hsa-miR-7851-3p
- hsa-miR-8059
- hsa-miR-8070
- hsa-miR-8079
- hsa-miR-888-5p
- hsa-miR-92a-3p
- hsa-miR-92b-3p
- hsa-miR-98-5p
